microRNA set: CUUUGGU
Species: Mus musculus
Database: miEAA, miRBase Seed family mature

microRNAs (1):
- mmu-miR-9-5p
